# MP:0010879 decreased trabecular bone volume

Organism: Mus musculus
Source: Enrichr library MGI Mammalian Phenotype 2017
Set type: genes associated with a phenotype

Genes (35):
Ank, Chsy1, Ciita, Cldn18, Clec2d, Col1a1, Col2a1, Evc2, Fam20c, Fig4, Fzd9, Gnptab, Gpr65, Inpp5d, Isg15, Kitl, Klf10, Mcph1, Mfap2, Notch2, P3h1, Pdia3, Postn, Ppib, Prdm5,
Rassf2, Ror2, Runx3, Scube2, Serpinf1, Sh3bp2, Tmem119, Tmem178, Twsg1, Wwox
